SPL5 (AT3G15270) (part 2 of 2)
Arabidopsis thaliana, AGRIS AtRegNet

DAP-seq targets, PMID 27203113, continued:
AT4G19220, AT4G19390, AT4G19430, AT4G19720, AT4G19730, AT4G19770, AT4G19780, AT4G19800, AT4G19860, AT4G19950, AT4G19970, AT4G20190, AT4G20250, AT4G20320, AT4G20730, AT4G20800, AT4G20920, AT4G21300, AT4G21420, AT4G21437, AT4G21620, AT4G21895, AT4G21903, AT4G21910, AT4G21970,
AT4G22066, AT4G22090, AT4G22190, AT4G22240, AT4G22320, AT4G22360, AT4G22485, AT4G22505, AT4G22513, AT4G22620, AT4G22630, AT4G22650, AT4G22660, AT4G22770, AT4G22960, AT4G22980, AT4G23271, AT4G23432, AT4G23500, AT4G23540, AT4G23760, AT4G23820, AT4G23840, AT4G24015, AT4G24025,
AT4G24050, AT4G24060, AT4G24140, AT4G24160, AT4G24380, AT4G24780, AT4G24840, AT4G24920, AT4G24973, AT4G24977, AT4G25020, AT4G25160, AT4G25250, AT4G25300, AT4G25310, AT4G25585, AT4G25800, AT4G25870, AT4G26020, AT4G26095, AT4G26120, AT4G26190, AT4G26210, AT4G26390, AT4G26542,
AT4G26620, AT4G26630, AT4G26650, AT4G26675, AT4G26795, AT4G26910, AT4G26960, AT4G26980, AT4G27020, AT4G27220, AT4G27250, AT4G27652, AT4G27720, AT4G27900, AT4G28010, AT4G28085, AT4G28140, AT4G28160, AT4G28570, AT4G28770, AT4G28800, AT4G28811, AT4G28815, AT4G28840, AT4G29000,
AT4G29200, AT4G29240, AT4G29270, AT4G29281, AT4G29310, AT4G29390, AT4G29580, AT4G29600, AT4G29610, AT4G29750, AT4G29780, AT4G30170, AT4G30230, AT4G30350, AT4G30400, AT4G30450, AT4G30540, AT4G30570, AT4G30620, AT4G30650, AT4G30660, AT4G30790, AT4G30975, AT4G31020, AT4G31150,
AT4G31310, AT4G31320, AT4G31330, AT4G31350, AT4G31360, AT4G31430, AT4G31680, AT4G31740, AT4G31805, AT4G31875, AT4G31960, AT4G32020, AT4G32050, AT4G32060, AT4G32295, AT4G32360, AT4G32378, AT4G32420, AT4G32470, AT4G32765, AT4G32800, AT4G32870, AT4G32950, AT4G32970, AT4G32990,
AT4G33060, AT4G33080, AT4G33560, AT4G33780, AT4G33810, AT4G33840, AT4G33850, AT4G33945, AT4G34170, AT4G34360, AT4G34550, AT4G34630, AT4G34750, AT4G34760, AT4G34950, AT4G35070, AT4G35120, AT4G35130, AT4G35500, AT4G35510, AT4G35690, AT4G35750, AT4G35810, AT4G35905, AT4G35985,
AT4G36090, AT4G36170, AT4G36180, AT4G36270, AT4G36590, AT4G36610, AT4G36750, AT4G36770, AT4G36790, AT4G36791, AT4G36820, AT4G36850, AT4G37100, AT4G37180, AT4G37220, AT4G37235, AT4G37250, AT4G37420, AT4G37520, AT4G37550, AT4G37705, AT4G37860, AT4G37895, AT4G38020, AT4G38030,
AT4G38100, AT4G38225, AT4G38280, AT4G38660, AT4G38810, AT4G38870, AT4G39020, AT4G39040, AT4G39230, AT4G39270, AT4G39280, AT4G39290, AT4G39700, AT4G39750, AT4G39830, AT4G39865, AT4G40000, AT4G40011, AT4G40040, AT4G40042, AT4G40050, AT5G01030, AT5G01050, AT5G01110, AT5G01215,
AT5G01280, AT5G01365, AT5G01380, AT5G01420, AT5G01542, AT5G01590, AT5G01660, AT5G01670, AT5G01720, AT5G01732, AT5G01750, AT5G01870, AT5G02060, AT5G02090, AT5G02140, AT5G02230, AT5G02430, AT5G02640, AT5G02850, AT5G02910, AT5G02970, AT5G03110, AT5G03120, AT5G03250, AT5G03285,
AT5G03310, AT5G03445, AT5G03620, AT5G03668, AT5G03837, AT5G03858, AT5G03880, AT5G03900, AT5G04170, AT5G04350, AT5G04390, AT5G04460, AT5G04500, AT5G04690, AT5G04840, AT5G04860, AT5G04970, AT5G05020, AT5G05050, AT5G05600, AT5G05800, AT5G05830, AT5G06270, AT5G06330, AT5G06380,
AT5G06490, AT5G06520, AT5G06700, AT5G06755, AT5G06800, AT5G07260, AT5G07340, AT5G07400, AT5G07430, AT5G07590, AT5G07670, AT5G07675, AT5G07730, AT5G07810, AT5G08060, AT5G08270, AT5G08520, AT5G08565, AT5G08570, AT5G08670, AT5G08695, AT5G08760, AT5G09270, AT5G09300, AT5G09380,
AT5G09430, AT5G09700, AT5G09720, AT5G09760, AT5G09780, AT5G10020, AT5G10120, AT5G10150, AT5G10350, AT5G10560, AT5G10580, AT5G10630, AT5G10695, AT5G10710, AT5G10830, AT5G10946, AT5G10980, AT5G11000, AT5G11010, AT5G11230, AT5G11340, AT5G11350, AT5G11560, AT5G11570, AT5G11600,
AT5G11640, AT5G11720, AT5G11760, AT5G11810, AT5G11970, AT5G12050, AT5G12190, AT5G12323, AT5G12410, AT5G12460, AT5G12920, AT5G12940, AT5G13181, AT5G13200, AT5G13210, AT5G13548, AT5G13940, AT5G13970, AT5G14130, AT5G14450, AT5G14690, AT5G14710, AT5G14890, AT5G15010, AT5G15430,
AT5G15546, AT5G15810, AT5G15948, AT5G16030, AT5G16170, AT5G16210, AT5G16350, AT5G16960, AT5G17100, AT5G17190, AT5G17460, AT5G17500, AT5G17560, AT5G17600, AT5G17720, AT5G17740, AT5G17760, AT5G17960, AT5G17980, AT5G18360, AT5G18370, AT5G18420, AT5G18470, AT5G18475, AT5G18600,
AT5G18640, AT5G18661, AT5G18730, AT5G18740, AT5G18840, AT5G18850, AT5G19050, AT5G19070, AT5G19170, AT5G19257, AT5G19440, AT5G19640, AT5G19760, AT5G19880, AT5G19940, AT5G19970, AT5G20000, AT5G20190, AT5G20310, AT5G20740, AT5G20940, AT5G20950, AT5G21080, AT5G21100, AT5G21960,
AT5G22020, AT5G22090, AT5G22100, AT5G22150, AT5G22280, AT5G22320, AT5G22390, AT5G22490, AT5G22530, AT5G22550, AT5G22580, AT5G22610, AT5G22840, AT5G22860, AT5G22970, AT5G23110, AT5G23330, AT5G23490, AT5G23700, AT5G23920, AT5G24130, AT5G24170, AT5G24200, AT5G24210, AT5G24220,
AT5G24390, AT5G24460, AT5G24490, AT5G24740, AT5G25040, AT5G25045, AT5G25050, AT5G25300, AT5G25451, AT5G25470, AT5G25550, AT5G25625, AT5G25820, AT5G25850, AT5G26060, AT5G26090, AT5G26180, AT5G26190, AT5G26220, AT5G26350, AT5G26360, AT5G26630, AT5G26690, AT5G26700, AT5G26810,
AT5G27140, AT5G27220, AT5G27603, AT5G27690, AT5G27730, AT5G27845, AT5G27860, AT5G27870, AT5G27920, AT5G28000, AT5G28150, AT5G28200, AT5G28210, AT5G28487, AT5G28500, AT5G28642, AT5G28928, AT5G28960, AT5G29560, AT5G31804, AT5G33280, AT5G33365, AT5G33382, AT5G33439, AT5G34810,
AT5G35205, AT5G35460, AT5G35605, AT5G35732, AT5G35965, AT5G36000, AT5G36002, AT5G36090, AT5G36160, AT5G36960, AT5G37170, AT5G37442, AT5G37476, AT5G37490, AT5G37530, AT5G37540, AT5G37610, AT5G37790, AT5G37840, AT5G37870, AT5G38010, AT5G38212, AT5G38230, AT5G38250, AT5G38360,
AT5G38550, AT5G38820, AT5G38850, AT5G38910, AT5G38940, AT5G39000, AT5G39020, AT5G39080, AT5G39090, AT5G39470, AT5G39570, AT5G40000, AT5G40090, AT5G40140, AT5G40155, AT5G40460, AT5G40470, AT5G40545, AT5G40590, AT5G40640, AT5G40720, AT5G40800, AT5G40810, AT5G40900, AT5G40910,
AT5G40920, AT5G41100, AT5G41120, AT5G41130, AT5G41280, AT5G41380, AT5G41420, AT5G41460, AT5G41540, AT5G41550, AT5G41800, AT5G41840, AT5G41970, AT5G42110, AT5G42120, AT5G42620, AT5G42635, AT5G42700, AT5G43390, AT5G43410, AT5G43660, AT5G43770, AT5G43870, AT5G44260, AT5G44380,
AT5G44410, AT5G44470, AT5G44600, AT5G44680, AT5G44925, AT5G45180, AT5G45210, AT5G45220, AT5G45280, AT5G45350, AT5G45540, AT5G45590, AT5G45605, AT5G45775, AT5G45910, AT5G45950, AT5G45990, AT5G46000, AT5G46070, AT5G46160, AT5G46260, AT5G46600, AT5G46630, AT5G46710, AT5G46720,
AT5G46820, AT5G46890, AT5G47020, AT5G47070, AT5G47180, AT5G47460, AT5G47490, AT5G47510, AT5G47660, AT5G47920, AT5G48050, AT5G48320, AT5G48385, AT5G48430, AT5G48650, AT5G48710, AT5G48770, AT5G49100, AT5G49130, AT5G49301, AT5G49400, AT5G49465, AT5G49470, AT5G49580, AT5G49900,
AT5G49920, AT5G49950, AT5G50060, AT5G50090, AT5G50150, AT5G50230, AT5G50345, AT5G50360, AT5G50450, AT5G50860, AT5G51010, AT5G51160, AT5G51180, AT5G51390, AT5G51410, AT5G51490, AT5G51500, AT5G51520, AT5G51590, AT5G51740, AT5G51812, AT5G51890, AT5G51950, AT5G52010, AT5G52030,
AT5G52050, AT5G52070, AT5G52355, AT5G52390, AT5G52410, AT5G52450, AT5G52580, AT5G52740, AT5G52780, AT5G52882, AT5G52980, AT5G53048, AT5G53050, AT5G53260, AT5G53410, AT5G53490, AT5G53500, AT5G53620, AT5G53780, AT5G53810, AT5G53880, AT5G53940, AT5G53960, AT5G54020, AT5G54030,
AT5G54040, AT5G54045, AT5G54067, AT5G54920, AT5G55040, AT5G55132, AT5G55180, AT5G55290, AT5G55420, AT5G55440, AT5G55450, AT5G55690, AT5G55780, AT5G55855, AT5G55893, AT5G55960, AT5G56190, AT5G56350, AT5G56369, AT5G56370, AT5G56420, AT5G56480, AT5G56590, AT5G56670, AT5G56770,
AT5G56850, AT5G56880, AT5G56990, AT5G57000, AT5G57170, AT5G57340, AT5G57410, AT5G57480, AT5G57535, AT5G57700, AT5G57710, AT5G58530, AT5G58680, AT5G58790, AT5G58820, AT5G58980, AT5G59050, AT5G59190, AT5G59210, AT5G59240, AT5G59330, AT5G59350, AT5G59390, AT5G59400, AT5G59600,
AT5G59690, AT5G59760, AT5G60000, AT5G60250, AT5G60460, AT5G60553, AT5G60630, AT5G60730, AT5G61090, AT5G61140, AT5G61170, AT5G61300, AT5G61340, AT5G61470, AT5G61560, AT5G61590, AT5G61670, AT5G61680, AT5G61710, AT5G61865, AT5G61890, AT5G62080, AT5G62200, AT5G62210, AT5G62280,
AT5G62350, AT5G62560, AT5G62570, AT5G62580, AT5G62627, AT5G62770, AT5G62900, AT5G63080, AT5G63085, AT5G63087, AT5G63180, AT5G63225, AT5G63350, AT5G63740, AT5G63960, AT5G64100, AT5G64250, AT5G64430, AT5G64640, AT5G64710, AT5G64735, AT5G64855, AT5G65000, AT5G65305, AT5G65340,
AT5G65370, AT5G65380, AT5G65560, AT5G65650, AT5G65660, AT5G65900, AT5G65925, AT5G65990, AT5G66010, AT5G66150, AT5G66180, AT5G66500, AT5G66650, AT5G66670, AT5G66720, AT5G66740, AT5G66817, AT5G66820, AT5G66960, AT5G67050, AT5G67290, AT5G67350, AT5G67390, AT5G67430, AT5G67550,
ATAF2, ATARCA, ATBFRUCT1, ATCHX13, ATCHX7, ATCRT1, ATCSLC08, ATCTH, ATE1, ATECP31, ATG8D, ATH9, ATHAL3B, ATHM3, AtIPCS2, AtIPCS3, ATKDSA2, ATL4H, ATL5, ATL9, ATLIG4, ATLP-1, ATM, ATM2, ATMAP65-6,
ATOEP16-4, ATPMEPCRB, ATPMEPCRD, ATPXG2, ATRER1A, ATS1, ATS3, ATSAC1B, ATSDI1, AtSec20, ATSMC2, AtSPO22, ATSPS4F, ATSTE24, ATSYTF, ATYKT62, AUD1, AUF1, AVA-P1, AVA-P2, AXR4, B70, BAG2, BAG6, BAG7,
BAM1, BAM3, BAS, BAT1, BBD1, BBM, BBX12, BBX13, BCA3, BCA4, BCAT-1, BCAT-2, BCAT4, BCS1, BEH4, BFT, BG1, BGAL11, BGAL12, BGAL14, BGAL4, BGAL8, BGLU11, BGLU16, BGLU27,
BGLU28, BGLU36, BGLU44, BGLU47, BGLU7, BHLH101, BIGYIN, BIM3, BIN2, BKI1, BLH2, BLH4, BLH5, BLH8, BMY2, BNQ2, BOA, BOP2, BOR1, BR6OX2, BRCC36A, BRD4, BRG1, BRG2, BRU6,
BT5, BTR1L, BUD2, BXL1, BXL2, bZIP4, bZIP42, bZIP44, bZIP58, bZIP6, c-NAD-MDH3, C2, CAB1, CAD1, CAF1b, CAF2, CALS5, CAM1, CAM2, CAM8, CAMBP25, Cand6, Cand8, CAO, CARAB-AK-LYS,
CaS, CAT6, CAT7, CAX1, CAX4, CBF1, CBF4, CBL, CBL7, CBSX5, CCB3, CCB4, CCR1, CCR2, CCT, CCX4, CDC45, CDEF1, CDF1, CDL1, CDPK19, CDPK2, CDT1, CENP-C, CER3,
CESA10, CESA5, CH1, CHAT, CHLM, CHR11, CHX15, CHX21, CHX23, CHX27, CHX6A, CID9, CIL, CIPK12, CIPK22, CIPK8, CJD1, CKA3, CKL2, CKS, CKX1, CKX3, CKX4, CLC-C, CLC-F,
CLE11, CLE12, CLE2, CLE26, CLE4, CLE40, CLE6, CLL2, CLPP4, CLV3, CML41, CNGC1, CNGC15, CNGC17, CNGC18, CNGC8, CNX1, COPT3, CP1, CP31B, CPD, CPI1, CPK1, CPK18, CPK29,
CPK32, CPK33, CPL3, CPT, cPT5, CRC, CRCK2, CRF2, CRF4, CRF6, CRK1, CRK15, CRK19, CRK20, CRK33, CRK34, CRK37, CRK39, CRK42, CRK6, CRR21, CRR28, CRR42, CRTISO, CSA1,
CSD1, CSLB02, CSLB03, CSLB04, CSLC12, CSLC6, CSLD2, CSLD4, CSLD5, CSLG1, CSLG3, CSY1, CTC1, CuAO1, CUC3, CUE1, CUTA, CW14, CYCB3;1, CYCD3;2, CYCD3;3, CYCD5;1, CYCJ18, CYCP1;1, CYCT1;3,
CYP702A3, CYP705A17P, CYP705A3, CYP705A4, CYP705A9, CYP706A2, CYP706A3, CYP706A6, CYP706A7, CYP707A2, CYP709B3, CYP710A1, CYP715A1, CYP716A1, CYP716A2, CYP71A12, CYP71A16, CYP71A21, CYP71A22, CYP71A25, CYP71A26, CYP71B23, CYP71B25, CYP71B28, CYP71B33,
CYP71B6, CYP72C1, CYP76C2, CYP76C3, CYP77A6, CYP77A9, CYP77B1, CYP78A10, CYP78A5, CYP79F1, CYP81D1, CYP81D3, CYP81F2, CYP81F3, CYP81G1, CYP82C4, CYP86A2, CYP94B1, CYP94D1, CYP97A3, D-CDES, DABB1, DAD1, DAR3, DAR5,
DAZ2, DCL1, DCL4, DCP5-L, DDB2, DEG3, DFL1, DFR, DGK4, DGK7, DGR1, DI21, DIC2, DIM1A, DIN4, DiT2.2, DJ1A, DJ1B, DLAH, DMP2, DMP7, DMR6, DND1, DOF1, DOF2,
DOF6, DOX1, DPA4, DREB19, DREB1A, DREB2B, DRP5A, DRT100, DSPTP1, DWF5, DXPS3, E1 ALPHA, EBF2, ECB2, ECIP1, ECT2, ECT7, ECT8, EDA36, EDA40, EDA6, EDA8, EEL, EER4, EID1,
EIF2, EIF2 GAMMA, EIN2, EIR1, ELC, ELI3-2, emb1187, emb1345, emb1507, EMB175, EMB1873, EMB1895, EMB2421, EMB2423, EMB2453, EMB269, EMB2744, EMB2756, EMB2766, EMB2820, EMB3003, EMB3012, EMB3103, EMB3123, EML3,
ENODL8, ENP, EOL2, EPR1, ERD15, ERD5, ERF-1, ERF11, ERF12, ERF14, ERF2, ERF4, ERO1, ERO2, ESE2, ESM1, ESR1, ETC1, ETO1, ETP1, ETR2, EXL3, EXL4, EXL5, EXL7,
EXO, EXO70A1, EXO70D2, EXO70E2, EXO70G1, EXO70H3, EXO70H7, EXPA12, EXPA14, EXPA16, EXPA21, EXPA24, EXPA4, EXPA6, EXPA7, EXPA9, EXPB1, EXPB3, EXPB4, EXPB6, EXT13, EXT3, F8H, FAD3, FAF3,
FAF4, FAR5, FAR8, FBP, FD, FEI2, Fes1A, FEZ, FH3, FHIT, FIB, FIB4, FIP2, FKBP53, FLA12, FLC, FLN1, FLP, FLP1, FLR1, FMO GS-OX4, FPF1, FRA8, FRO1, FRO5,
FRO7, FRS10, FRS12, FRS9, ftsh10, ftsh3, ftsh7, FUS9, FUT3, FUT4, FUT6, FUT8, G3Pp3, G6PD6, GA1, GA2OX2, GA2OX7, GA3OX1, GAD, GAE5, GAF1, GALS1, GALS3, GAMMA-TIP, GAMT1,
GAPC1, GASA1, GASA5, GATA12, GATA19, GATA9, GATL3, GATL5, GATL6, GATL7, GC5, GCL1, GDH1, GDI, GDPD2, GDPD4, GDU1, GDU2, GER2, GER3, GG1, GGP1, GH3.1, GH3.3, GH3.9,
GH9A1, GH9A3, GH9A4, GH9B1, GH9B11, GH9B12, GH9B13, GH9B17, GH9B6, GH9B7, GH9B8, GH9C2, GID1C, GILT, GIP1, GIP2, GIS, GL3, GLC, GLIP2, GLIP3, GLIP7, GLL22, GLN1;4, GLN1;5,
GLR2.7, GLR2.8, GLT1, GLTP1, GLTP2, GLTP3, GLU2, GLX1, GLX2-4, GLX2-5, GolS4, GOS12, GOX1, GPAT1, GPAT2, GPAT4, GPAT5, GPAT6, GPAT8, GPCR, GPDHC1, GPRI1, GPX1, GPX7, GPX8,
GR, GRF11, GRF13, GRF4, GRF5, GRF8, GRF9, GRP14, GRP16, GRP5, GRXS13, GS1, GSA1, GSA2, GSL04, GSL05, GSL09, GSL11, GSR2, GSTF5, GSTF9, GSTL3, GSTT1, GSTT2, GSTU26,
GSTU3, GSTU6, GSTU9, GT18, GT72B1, GTE2, GTR1, GTR2, GulLO1, GulLO3, GulLO4, GUN5, GUS3, GUT15, HA1, HA11, HA2, HA3, HA4, HAI2, HAI3, HAM1, HAM2, HAM3, HAP2,
HAP6, HAP8, HAT3.1, HAT9, HB-2, HB-3, HB-7, HB-8, HB2, HB21, HB24, HB25, HB26, HB28, HB33, HB40, HB53, HCC1, HCC2, HCF107, HCF243, HCS1, HCT, HDA14, HDG1,
HDG3, HDG8, HDG9, HEMA2, HERK2, HESO1, HHP2, HHP4, HIPP20, HIR1, HISN6B, HIT1, HK2, HKL3, HLS1, HMGB1, HMT-1, HON4, HOS3-1, HPL1, HR4, HRS1, HSF1, HSF3, HSFA7A,
HSI2, HSK, HSL2, HSP17.4, HSP60-3A, Hsp70b, HSPRO2, HT1, HVA22K, HVT1, HWS, HXK2, HYD1, IAA15, IAA7, IAA9, IBS1, ICK3, ICL, IDD5, IDL2, ILA, ILP1, ILR1, IMPA-6,
IMPA-7, IMS2, IP5PII, IPT1, IPT5, IPT6, IPT7, IPT8, IQD13, iqd15, IQD16, IQD25, iqd33, IRX14-L, JAG, JAR1, JMJ18, JRG21, KAN, KAN2, KASI, KAT2, KCO3, KCO5, KCS12,
KCS19, KCS2, KCS8, KCS9, KEA2, KIPK, KLCR2, KMS1, KNAT5, KNAT6, KRP2, KRP6, KT1, KT5, KU70, KUP11, KUP6, KUP7, LAC17, LAC2, LACS1, LACS2, LARP6b, LAS, LAS1,
LAX1, LBA1, LBD13, LBD15, LBD2, LBD20, LBD37, LBD38, LBD41, LBO1, LCBK1, LCR, LCR12, LCR48, LCR68, LCR69, LCR84, LCR86, LCV1, LEA, LEA7, LECRKA4.1, LECRKA4.3, LEJ2, LEW3,
LFY, LHB1B1, LHCB2.1, LHCB2.3, LHCB4.1, LHCB4.3, LHT1, LHT7, LOG1, LOG2, LOX3, LOX5, LSH10, LSH4, LSH5, LSH7, LSH8, LSH9, LTL1, LTP5, LUL1, LUL2, LUL3, LUT1, LYK5,
LYM2, MAA3, MAC3A, MAC5C, MAF3, MAF4, MAKR1, MAKR2, MAKR3, MAM1, MAN7, MAP1D, MAP65-7, MAP70-3, MAPKKK13, MAPKKK15, MAPKKK18, MAPKKK19, MAPKKK21, MAPKKK5, MAT3, MAX2, MBD5, MBP2, MC2,
MC3, MC4, MC6, MC9, MCA2, MCCA, MCM6, MCT1, MDAR1, MDH, MEA, MEB1, MEE23, MEE27, MEE3, MEE39, MEE44, MEE55, MEE62, MEKK3, MEMB11, MES18, MES19, MES6, MES9,
Mfl1, MGE1, MGL, MIM, MIOX1, MIR156d, MIR159a, MIR160c, MIR162b, MIR166e, MIR168b, MIR169b, MIR169h, MIR172a, MIR172d, MIR319b, MIR390a, MIR396b, MIR408, MIR417, MIR447a, MIR850, MIR858a, MIRO2, MIZ1,
MKK10, MKK9, ML5, MLO1, MLO3, MLP31, MMP, MNP, MOD1, MOL1, MOM, MOR1, MOS7, MP, MPK6, MPL1, MPPalpha, MRB1, MRH1, MRN1, MS2, mSFC1, MSH4, MSH6, MSH7,
MSI3, MSL3, MSL5, MSRA5, MTHFR1, mtHsc70-1, MTM2, MTPB1, MUG8, MUR1, MURE, MYA2, MYB105, MYB108, MYB120, MYB121, MYB122, MYB14, MYB15, MYB16, MYB19, MYB2, MYB30, MYB305, MYB36,
MYB40, MYB52, MYB53, MYB64, MYB68, MYB72, MYB73, MYB74, MYB77, MYB80, MYB85, MYB86, MYB9, MYB95, MYB96, MYB97, MYBR1, MYC2, NAC010, NAC012, NAC019, NAC057, NAC061, NAC067, NAC073,
NAC090, NAC100, NAC3, NADP-ME1, NAGK, NAKR3, NAMT1, NAP57, NAT7, NCED3, NCED4, NCED9, NCS1, NDL3, Nek7, NF-YA2, NF-YB12, NF-YB13, NF-YB5, NGA1, NGA2, NHX1, NHX2, NHX8, NIA1,
NIA2, NIC2, NIK3, NINJA, NIP4;2, NIP7;1, NLP7, NMT2, NOI, NPC3, NPC4, NPL41, NPR1, NRAMP6, NRPB2, NRPB7, NRPB8B, NRPD2A, NRPD7, NRT1.1, NRT1.5, NRT1.8, NRT2.2, NRT2.3, NRT2.6,
NRT2.7, NRT2:1, NTMC2T2.1, NTMC2T5.2, NUDT10, NUDT22, NUDX14, NUDX19, NUDX26, NUFIP, OBP1, OBP4, OCT1, OFP1, OFP12, OFP13, OFP15, OFP18, OFP4, OFP6, OLEO1, OLEO4, OMR1, OPR1, OPR2,
OPS, OPT3, OPT5, OPT6, OPT9, ORC4, ORC6, ORG1, ORP4A, ORP4C, OSB4, OSH1, OSM34, OTP81, OTP82, OTP86, OXS2, OZF2, P1R1, P1R3, p24delta5, P4H13, P5CS2, PAB6, PAD4,
PAI2, PAKRP1, PAL1, PAP10, PAP11, PAP14, PAP16, PAP23, PAR1, PARP1, PAS1, PAT2, PBC2, PBRP, PBS2, PBS3, PCK2, PCL1, PD1, PDE331, PDE337, PDF1.4, PDF2.1, PDIL2-3, PDIL5-2,
PDLP1, PDLP2, PDLP8, PEN2, PEN3, PEPKR1, PERK14, PERK15, PERK2, PEX11B, PEX11C, PFD3, PFD5, PFK2, PG2, PGGT-I, PGL1, PGL5, PGP1, PGP10, PGSIP1, PGSIP6, PGSIP7, PGSIP8, PHE1,
PHI-1, PHO1, Phox4, PHS1, PHT1;3, PHT1;9, PHT3;2, PHYD, PI4K GAMMA 4, PID, PIN1, PIN4, PIN5, PIN6, PIN7, PIP2;5, PIP5K9, PIRL1, PIRL6, PIRL8, PIS2, PIT1, PKS2, PKS4, PLA-I{beta]2,
PLA-I{gamma}1, PLAT1, PLC1, PLC8, PLDP2, PLIM2b, PLL2, PLL4, PLL5, PLP4, PLP9, PLT2, PM-ANT, PMAT1, PMDH1, PME31, PME5, PME61, PMEI1, PMEPCRF, PMI2, PMR5, PMSR4, PnsB1, PnsB2,
PnsL2, Pnsl5, POLD2, POLD4, POR C, PORA, PP2-B14, PP2A-2, PPC2, PPDK, pPLAIIIbeta, PPOX, PR4, PR5, PRA1.B2, PRA1.B3, PRA1.E, PRA1.G1, PRA1.G2, PRMT1A, PRP3, PRP4, PRS, PRX52, PSAF,
PSAH2, PSAL, PSBO2, PSKR1, PTAC16, PTF1, PUB25, PUB26, PUB39, PUCHI, PUM11, PUM12, PUM19, PUM22, PUM4, PUM9, PUP17, PUP4, PUP5, PUP8, PUR4, PUR5, PUT1, PUX3, PUX5,
PXMT1, PXY, PYL7, PYR1, PyrD, QKY, QRT1, QRT2, RAB18, RAB7A, RABA1d, RABA1g, RABA4B, RABA5E, RABA6a, RABE1b, RABH1a, RAC6, RACK1C_AT, RAD23A, RAD4, RAD50, RAD52-2, RALFL10, RALFL19,
RALFL2, RALFL28, RALFL3, RALFL34, RAN-1, RAN4, RAP, RAP2.1, RAP2.10, RAPTOR1, RAPTOR2, RARE1, RAV1, RBL, RBL10, RBOHA, RBP45A, RBP47C, RCAR1, RCD1, RCK, RD20, RD26, RDR6, RDUF1,
RE2, REP, RFC2, RFC3, RFNR1, RGF3, RGP2, RGP5, RGTA2, RHA1A, RHD2, RHL41, RHS12, RHS14, RIC10, RING, RIPK, RK2, RKL1, RL3, RLM1, RLM3, RLP18, RLP29, RLP32,
RLP39, RLP57, RMF, ROPGAP3, ROPGEF1, ROPGEF14, ROPGEF5, ROPGEF7, ROPGEF8, ROPGEF9, ROXY1, RP1, RPA, RPL, RPL18AA, RPN1A, RPP4, RPS10, RPS4, RPS5, RR13, RR16, RR19, RR21, RR24,
RRS1, RS40, RSL2, RSL4, RSR4, RSY3, RTFL1, RTFL11, RTFL18, RTFL20, RTFL21, RTFL3, RUP2, RVE1, RWA1, SAHH2, SAUR36, SBT1.3, SBT3.5, SBT4.13, SCAB1, SCAMP2, SCAMP3, SCE1, SCL3,
SCL33, SCL8, scpl22, scpl36, scpl38, scpl47, SCPL51, SCPL7, SCR, SCRL18, SD1-13, SD3, SDC, SDG11, SDG2, SDG29, SDN1, SDP6, SDR2, SDR3, SDR4, SEC5B, SEC61 BETA, SECE1, SETH6,
SFP1, SGP2, SGR5, SGR9, SHA, SHR, SHT, SHV2, SHW1, SIB1, SIEL, SIGF, SIK1, SIM, SIP1, SIP2, SIR, SK 11, SK18, SKIP16, SKP1, sks12, sks13, sks14, sks15,
sks18, SKS2, sks4, sks5, SKS6, SLAH2, SLP2, SMAP1, SMC6A, SMT1, SNG1, SNRK2-8, SNRK2.2, SNRK2.7, SOB3, SOM, SON1, SOS2, SOT18, SPDS2, SPDS3, SPIK, SPL14, SPL8, SPL9,
SPPA, SPPL4, SR1, SRF5, SRF6, SRR1, SRS4, SS3, SS4, SSP4, STI, STL2P, STN7, STOMAGEN, STP14, STP6, STP9, STT3B, STY17, STY2, SUC1, SUC2, SUC5, SUE4, SULTR3;2,
SULTR4;2, SUMO3, SUP, SUR1, SUS4, SUT4, SUVH1, SUVH6, SUVH7, SVL1, SVL5, SVR1, SWC2, SWEET11, SWEET13, SWEET14, SWEET16, SWEET17, SWEET9, SYCO ARATH, SYN1, SYN2, SYN3, SYP123, SYP21,
SYTB, TAA1, TAF11b, TAF4B, TAR1, TAS3b, TBL10, TBL21, TBL27, TBL32, TBL33, TBL8, TCP14, TCP5, TDX, TEJ, TEL1, TEM1, TES, TET10, TET9, TFIIB, THA1, THAS1, THO5,
TIC, Tic20-I, Tic20-II, TIL2, TIM17-1, TIM23-3, TIM44-2, TIM8, TIM9, TIP, TIP2;3, TIR1, TKI1, TLL1, TLP-3, TLP11, TMAC2, tny, TOC132, TOC75-IV, TOE2, TOM20-4, TOM22-I, TOP1ALPHA, TOP1BETA,
TOPP9, TPC1, TPD1, TPK4, TPP2, TPPB, TPPC, TPPD, TPPF, TPPI, TPR14, TPR2, TPR9, TPS02, TPS03, TPS10, TPS8, TRFL5, TRIP-1, TRM13, TRM14, TRM23, TRP1, TRX z, TSC10B,
TT10, TT12, TT2, TTL1, TTL3, TTL4, TTN5, TTR1, TUB1, TUB4, TUB7, TUB8, TUB9, TUF, ty2, UBA2A, UBC10, UBP13, UBP14, UBP15, UBP1A, UBP1B, UBP21, UBP26, UCN,
UCNL, UF3GT, UGE2, UGT71C2, UGT71C3, UGT71C4, UGT71C5, UGT72B3, UGT74E2, UGT74F2, UGT76E1, UGT78D1, UGT78D2, UGT84A2, ULI3, UMAMIT22, UMAMIT30, UMAMIT32, UMAMIT40, UMAMIT41, UNE1, UNE17, UNE9, URH1, UTR2,
UTR5, UVI4, UVR3, UVR8, VAL3, VAMP711, VAMP725, VEL1, VFB1, VFB3, VHA-A3, VIIIA, VIM1, VIN3, VND1, VPS26B, VPS35B, VPS37-1, VPS9B, VSR2, WAG1, WAG2, WAKL10, WAKL2, WAT1,
WAVH2, WES1, WIH1, WIP1, WIP3, WNK2, WNK6, WOX1, WOX11, WOX12, WOX2, WPP3, WRKY10, WRKY11, WRKY12, WRKY17, WRKY22, WRKY23, WRKY24, WRKY31, WRKY33, WRKY4, WRKY40, WRKY41, WRKY42,
WRKY45, WRKY46, WRKY48, WRKY49, WRKY53, WRKY56, WRKY57, WRKY58, WRKY62, WRKY69, WRKY72, WRKY8, WRNEXO, XCP2, XTH12, XTH13, XTH14, XTH25, XTH28, XTH31, XTH7, XTH9, Y14, YAB2, YSL4,
YSL6, YUC10, YUC11, YUC2, YUC6, YUC8, ZAC, ZAT7, ZF1, ZF2, ZFP1, ZFP11, ZFP2, ZFP5, ZFP8, ZIP3, ZIP5, ZIP7, ZIP8, ZPR3, ZW18
